serine racemase activity
Caenorhabditis elegans, Gene Ontology annotations

Catalysis of the reaction: L-serine = D-serine.

Identifier: GO:0030378
Parent terms: is a amino-acid racemase activity
Aspect: molecular function
Evidence codes: IBA biological aspect of ancestor; IEA electronic annotation

Genes annotated directly (2):
- serr-1 (Serine racemase): enables, IEA; IBA
- Y51H7C.9 (Serine racemase): enables, IEA
